Phenotype: Decreased circulating vitamin B12 concentration
Species: Homo sapiens
Database: Human Phenotype Ontology gene annotations
Description: The concentration of vitamin B12 in the blood circulation is below the lower limit of normal.
Identifier: HP:0100502
Synonyms: Vitamin B12 deficiency
Parent terms: is a Abnormal vitamin B12 concentration

Genes with this phenotype in their diseases (11):
- ABCD1 (ATP binding cassette subfamily D member 1): Adrenomyeloneuropathy (ORPHA:139399, occasional)
- AIRE (autoimmune regulator): Autoimmune polyendocrinopathy type 1 (ORPHA:3453, frequent)
- AMN (amnion associated transmembrane protein): Imerslund-Gräsbeck syndrome (ORPHA:35858, obligate); Imerslund-Grasbeck syndrome type 2 (OMIM:618882, 8/8)
- CBLIF (cobalamin binding intrinsic factor): Congenital intrinsic factor deficiency (ORPHA:332, very frequent); hereditary intrinsic factor deficiency (OMIM:261000, 1/1)
- CUBN (cubilin): Imerslund-Gräsbeck syndrome (ORPHA:35858, obligate); Imerslund-Grasbeck syndrome type 1 (OMIM:261100)
- GRM7 (glutamate metabotropic receptor 7): neurodevelopmental disorder with seizures, hypotonia, and brain imaging abnormalities (OMIM:618922, 3/11)
- GUCY2C (guanylate cyclase 2C): congenital diarrhea 6 (OMIM:614616, 6/32)
- HLA-DQA1 (major histocompatibility complex, class II, DQ alpha 1): celiac disease (OMIM:212750, occasional)
- HLA-DQB1 (major histocompatibility complex, class II, DQ beta 1): celiac disease (OMIM:212750, occasional)
- LMBRD1 (LMBR1 domain containing 1): Methylmalonic acidemia with homocystinuria type cblF (ORPHA:79284, very frequent)
- SLC19A1 (solute carrier family 19 member 1): megaloblastic anemia, folate-responsive (OMIM:601775, 1/1)
